Organism: Homo sapiens
Source: Gene Ontology annotations
Aspect: biological process
Evidence codes: IMP mutant phenotype

Genes annotated directly (1):
- PI4KA (phosphatidylinositol 4-kinase alpha): involved in, IMP (part of host-mediated perturbation of viral process) PMID:19376974

GO term: reorganization of cellular membranes to establish viral sites of replication
A process in intracellular membranes are reorganized by viral proteins that perturb membrane integrity and can cause an extensive rearrangement of cellular membranes, forming membranous webs, which are thought to be the site of replication or certain viruses, for example the HPV virus.
Identifier: GO:0140754
Parent terms: is a symbiont-mediated perturbation of host membrane
